Organism: Mus musculus
Source: singleCellBase
Tissue: Muscle

Markers, PMID 32248062 (3):
Ly6a Col3a1 Col1aa

Cell type: Fibroblasts, Muscle
Papers: Temporal Dynamics and Heterogeneity of Cell Populations during Skeletal Muscle Regeneration
